microRNA set: negative regulation of G protein-coupled receptor signaling pathway
Species: Mus musculus
Database: miEAA, miRPathDB GO Biological process mature

microRNAs (2):
mmu-miR-142a-5p, mmu-miR-186-5p
